Compound: PD229637
Species: Homo sapiens
Database: Probes & Drugs

Targets (6):
- AMPC: biochemical pActivity 5.05
- BLM (BLM RecQ like helicase): biochemical pActivity 4.75
- CTDSP1 (CTD small phosphatase 1): biochemical pActivity 5.45
- KMT2A (lysine methyltransferase 2A): biochemical pActivity 4.6
- MEN1 (menin 1): biochemical pActivity 4.6
- RXFP1 (relaxin family peptide receptor 1): biochemical pActivity 4.75
